Perameles gunnii: curated Gene Ontology annotations
Source: UniProt-GOA
Evidence codes: ISS sequence or structural similarity

mitochondrial electron transport, NADH to ubiquinone (biological process, GO:0006120)
- MT-ND1 (NADH-ubiquinone oxidoreductase chain 1): involved in, ISS

mitochondrial respiratory chain complex I assembly (biological process, GO:0032981)
- MT-ND1: involved in, ISS

mitochondrial inner membrane (cellular component, GO:0005743)
- MT-ND1: located in, ISS
- MT-CYB (Cytochrome b): located in, ISS
- MT-ND4L (NADH-ubiquinone oxidoreductase chain 4L): located in, ISS

respiratory chain complex I (cellular component, GO:0045271)
- MT-ND4L: part of, ISS

NADH dehydrogenase (ubiquinone) activity (molecular function, GO:0008137)
- MT-ND1: enables, ISS
- MT-ND4L: enables, ISS
